Organism: Homo sapiens
Source: miEAA, miRPathDB GO Molecular function mature

microRNAs (4):
hsa-miR-1-3p, hsa-miR-1184, hsa-miR-205-5p, hsa-miR-3174

microRNA set: lipoprotein particle receptor binding
